GO term: 1-phosphatidylinositol-4-phosphate 5-kinase activity
Species: Candida albicans SC5314
Database: Gene Ontology annotations
Description: Catalysis of the reaction: a 1-phosphatidyl-1D-myo-inositol 4-phosphate + ATP = a 1-phosphatidyl-1D-myo-inositol 4,5-bisphosphate + ADP + H+.
Identifier: GO:0016308
Synonyms: PIP5K
Parent terms: is a phosphatidylinositol kinase activity
Aspect: molecular function
Evidence codes: IBA biological aspect of ancestor; IGI genetic interaction; ISS sequence or structural similarity

Genes annotated directly (1):
- MSS4 (1-phosphatidylinositol-4-phosphate 5-kinase): enables, IGI with SGD:S000002616 PMID:12055293; ISS PMID:12055293; IBA
